Transcription factor: ZFHX3 (zinc finger homeobox 3)
Species: Homo sapiens
Database: ChEA3, GTEx co-expression library
Content: the 300 genes whose expression follows the factor's most closely across GTEx samples

Co-expressed genes (300):
MCAM CSPG4 PRKG1 CPED1 LDLRAD2 RNF180 TNS1 TRABD2B COL14A1 WTIP MBNL1 KCTD10 TASP1 FHL5 TBXA2R TBX18 FOXC1 RASL12 FLNA HEY2 BMPR1A MSRB3 ROCK1 CRTC3 TLN1
HCCAT5 UGGT2 PTPRG FOXC2 HTR1B CLIC4 LINC00310 FGF13-AS1 TAGLN COL18A1 NTF3 ESD ACTA2 ADIRF RBMS3 ATL3 MAP7D3 ARHGEF17 ZBTB16 SPEG CSRP2 TPM2 GPR20 NBEAL1 DSTN
CHSY3 FTX SMIM10 SETBP1 TWSG1 TAF5L JAK2 FBXL3 FOXL1 FBLIM1 LTBP1 PLS3 LATS2 CRLF1 SUSD5 LMOD1 SH3RF3 IMMP2L LPP AMIGO2 YAP1 TMEM47 OSTM1 FMOD HSPG2
SBDS KLHL26 ESYT2 IGFBP7 PPP1R14A RSU1 MBNL1-AS1 EOGT RGS5 KANSL1L CCDC107 PARD3B RRAS MMGT1 PCDHB7 CALHM5 LETR1 TMTC1 PRDM16 VCL SMAD9 PCSK7 C1QTNF7 STXBP4 SSR4P1
PCDHB11 COL8A2 CAVIN3 SBDSP1 ANGPTL1 LINC02398 CFAP97 PRDM6 FERMT2 SETMAR PXDC1 IGFBPL1 ACADL UBA2 BCOR ITGB3 RTL8B ROR1 CD151 LINC01278 MFGE8 HDX MSC-AS1 RBPMS-AS1 HECTD2
NOTCH3 SYDE1 CDC73 KCNA5 PKD2 ZNF639 BPNT2 SUN2 MEF2D DIAPH2 ANTXR1 ZNF362 PITPNB CNTN4 ZBTB8A KIF13A SCARF2 FAT4 ADAMTS9-AS2 RPS6KA6 RBPMS HRCT1 LINC01139 RASSF3 NTRK3
LINC00670 STK38L COL4A2-AS1 C11orf96 GPC6 GINM1 ENOX2 MYO1D LINC02544 RAB23 C1QTNF2 TCF7L1 SOD3 MARVELD1 EPS8 SELENOM GPR21 CREB3L2 ACTA2-AS1 COPZ2 CCDC3 ENAH MIPOL1 COL4A2 PCDHB9
ACTN4 LOXL1-AS1 CCN5 PRDM11 BCAM ACVR1 MYL9 ALDH1B1 NAV2 PRELP CAPN7 HAUS7 PABIR1 SSPN ITGA5 TSTD3P AKT3 SORBS2 TMEM181 GOLGA8R PDE5A LINC02523 CALD1 ADCY9 RHOB
SDK1 KLHL20 CRIM1 LINC01611 ARHGEF39 ROCK2 TINAGL1 IRAG1 ADARB1 CRTAP FZD1 ZBTB10 TOB2 LTBP3 ZNF322 SNX7 CHURC1 OLFML2B OSBPL9 METTL24 ATOH8 STIMATE SIX5 ZC3H7A PLCE1
PMEPA1 C1QTNF1 KLF9 SLC12A4 AOC3 TOR1AIP1 SMAD7 ATP10A CYB5R3 SETD7 GULP1 RSF1 PTGIS MAN2B2 ACAN LINC01376 GJA4 SDC2 PGF NOX4 LINC01600 PCDHB8 CCDC102A MUSTN1 ADRA2C
FAM20B PCDHB12 ITGA9 ITGA3 ID2 PAFAH1B3 IPO8 CASC18 FILIP1L PLPP1 FOXS1 ITGA10 PRSS23 DACT3 SCUBE3 ECM2 ZNF148 AEBP2 SULF1 CAVIN1 ADAMTSL3 PDGFC TBX2-AS1 ZNF70 SLC25A34-AS1
SH3BGRL C12orf75 FHL1 LINC01265 ERCC6L2 COL8A1 CTF1 FRZB ANO6 ITGB1 CC2D2A PPP1CB GLT8D2 AXL HEYL LRRFIP1 DNAJC13 ARHGAP6 C1orf54 JAG1 SORBS1 RNF217-AS1 B3GALNT2 DIP2C RNF217
